Organism: Xenopus laevis
Source: Gene Ontology annotations
Aspect: molecular function
Evidence codes: ISS sequence or structural similarity

Genes annotated directly (1):
- api5.S (apoptosis inhibitor 5 S homeolog): enables, ISS

GO term: fibroblast growth factor binding
Binding to a fibroblast growth factor.
Identifier: GO:0017134
Synonyms: FGF binding
Parent terms: is a growth factor binding
